Organism: Homo sapiens
Source: Harmonizome dataset GO Biological Process Annotations 2015
Set type: biological process

Genes (24):
- PHF8 (PHD finger protein 8)
- KDM4C (lysine demethylase 4C)
- KDM3A (lysine demethylase 3A)
- KDM2B (lysine demethylase 2B)
- KDM4A (lysine demethylase 4A)
- KDM5D (lysine demethylase 5D)
- PPME1 (protein phosphatase methylesterase 1)
- KDM6B (lysine demethylase 6B)
- RIOX1 (ribosomal oxygenase 1)
- KDM1A (lysine demethylase 1A)
- KDM5C (lysine demethylase 5C)
- HSF4 (heat shock transcription factor 4)
- UBE2B (ubiquitin conjugating enzyme E2 B)
- KDM7A (lysine demethylase 7A)
- KDM8 (lysine demethylase 8 (putative))
- KDM1B (lysine demethylase 1B)
- UTY (ubiquitously transcribed tetratricopeptide repeat containing, Y-linked)
- KDM5B (lysine demethylase 5B)
- ALKBH4 (alkB homolog 4, lysine demethylase)
- JMJD6 (jumonji domain containing 6, arginine demethylase and lysine hydroxylase)
- PHF2 (PHD finger protein 2)
- KDM4D (lysine demethylase 4D)
- KDM6A (lysine demethylase 6A)
- KDM2A (lysine demethylase 2A)

Gene set: protein dealkylation
The removal of an alkyl group from a protein amino acid. An alkyl group is any group derived from an alkane by removal of one hydrogen atom. (Gene Ontology, GO_0008214)
Link: http://amigo.geneontology.org/amigo/term/GO:0008214
